Organism: Homo sapiens
Source: Enrichr library Enrichr Users Contributed Lists 2020
Set type: gene lists contributed by users
Resource: https://maayanlab.cloud/Enrichr

Genes (159):
ACACA, ACRV1, ADAMTS8, ALB, ANGPT1, ANK2, ANKRD22, ANTXR1, AP2B1, APP, AQP2, ATRX, ATXN7L1, BCAS1, BIVM, BTNL9, CACNB2, CAPZA1, CCNB2, CCNC, CCNL1, CDC14A, CDC42BPA, CDC42EP1, CDH19,
CEP290, CKAP2, CLCN5, CNOT2, CPEB3, CPT1A, CR1, CR1L, CTSZ, CYBB, CYP7A1, DDX6, DLG2, DNAH1, ENTPD1, EPHA4, ERBB3, ESCO1, ESCO2, FBP1, FBXO43, FBXO9, FRMD4B, FRS2, GAL3ST2,
GBF1, GNL1, GNRHR, GTF2IRD2, GTF2IRD2B, HERC4, HES5, HFE, HIP1, HMGA2, JAG1, JAK2, KLHL7, LDB2, LIN7A, MAGI1, MALAT1, MAP3K2, MAP4K5, MBP, MCPH1, MEG3, MMP16, MPO, MRPS28,
MRPS31, MYO15A, MYOM1, NAV3, NCOA7, NDFIP2, NFIA, NKTR, NME7, NUP153, OPA1, OTUD4, PACRG, PARP11, PDE5A, PDZRN4, PEG3, PELO, PEX13, PFKFB2, PIP5K1B, PKD1L1, PPIL2, PPP4R2, PRKACA,
PRRX1, PVR, RAB28, RBMS3, RERG, RFFL, RGS14, RHEB, RPS2, RPUSD1, SAMD9L, SCN11A, SEC14L4, SENP6, SESN3, SH2D3C, SLC24A3, SLC25A27, SLC4A5, SLC7A8, SLC8A1, SMARCA1, SNCAIP, SNTG1, SNX24,
SOX2, SPRED1, STAG3, TACR1, TAF1, TAF1L, TAOK2, TFPI, TGFBR1, TLK1, TLL1, TNKS2, TPR, TRA, TRAC, UBP1, UGT1A10, UGT1A7, UGT1A8, UGT1A9, VEPH1, WNK1, WWOX, XPA, YPEL2,
ZDHHC15, ZFR, ZNF486, ZNF506, ZNF609, ZNF679, ZNF722, ZNF735, ZSCAN2

Set: THP1 upregulated 4 h
